Organism: Mus musculus
Source: miEAA, GO Annotations indirect mature

microRNAs (2):
- mmu-miR-9-5p
- mmu-miR-340-5p

microRNA set: phosphatidylinositol 5-phosphate metabolic process (GO:1904562)
